GO term: sensory perception of temperature stimulus
Species: Rattus norvegicus
Database: Gene Ontology annotations
Description: The series of events required for an organism to receive a sensory temperature stimulus, convert it to a molecular signal, and recognize and characterize the signal. This is a neurological process.
Identifier: GO:0050951
Synonyms: sensory perception of thermal stimulus
Parent terms: is a sensory perception
Child terms with annotated genes: thermoception (11); detection of temperature stimulus involved in sensory perception (32)
Aspect: biological process
Evidence codes: IMP mutant phenotype; ISO sequence orthology; ISS sequence or structural similarity

Genes annotated directly (6):
- Oprk1 (opioid receptor, kappa 1): involved in, IMP PMID:21041644
- Kcnk4 (potassium two pore domain channel subfamily K member 4): involved in, ISS; ISO
- Btbd9 (BTB domain containing 9): acts upstream of or within, ISO
- Htr2a (5-hydroxytryptamine receptor 2A): involved in, IMP PMID:20039957
- Gabrb3 (gamma-aminobutyric acid type A receptor subunit beta 3): acts upstream of or within, ISO
- Enpp1 (ectonucleotide pyrophosphatase/phosphodiesterase 1): involved in, ISO

Further genes annotated to more specific terms (37):
- Cxcl12 (C-X-C motif chemokine ligand 12)
- Arrb2 (arrestin, beta 2)
- Grik2 (glutamate ionotropic receptor kainate type subunit 2)
- Pawr (pro-apoptotic WT1 regulator)
- Adora1 (adenosine A1 receptor)
- Opn4 (opsin 4)
- Tlr4 (toll-like receptor 4)
- Trpa1 (transient receptor potential cation channel, subfamily A, member 1)
- Ntrk1 (neurotrophic receptor tyrosine kinase 1)
- Disc1 (DISC1 scaffold protein)
- Comt (catechol-O-methyltransferase)
- Nr2f6 (nuclear receptor subfamily 2, group F, member 6)
- Grm5 (glutamate metabotropic receptor 5)
- Calca (calcitonin-related polypeptide alpha)
- Trpm8 (transient receptor potential cation channel, subfamily M, member 8)
- Cpeb3 (cytoplasmic polyadenylation element binding protein 3)
- Prdm12 (PR/SET domain 12)
- Nrg1 (neuregulin 1)
- Scn9a (sodium voltage-gated channel alpha subunit 9)
- Cartpt (CART prepropeptide)
- Scrn3 (secernin 3)
- Adra2a (adrenoceptor alpha 2A)
- Ngf (nerve growth factor)
- Mmp24 (matrix metallopeptidase 24)
- Ntsr1 (neurotensin receptor 1)
- Cxcr4 (C-X-C motif chemokine receptor 4)
- Ephb1 (Eph receptor B1)
- Tac4 (tachykinin precursor 4)
- Ano1 (anoctamin 1)
- Scn11a (sodium voltage-gated channel alpha subunit 11)
- Asic3 (acid sensing ion channel subunit 3)
- Wdr47 (WD repeat domain 47)
- Lxn (latexin)
- Scn10a (sodium voltage-gated channel alpha subunit 10)
- Tac1 (tachykinin, precursor 1)
- Rho (rhodopsin)
- Trpv1 (transient receptor potential cation channel, subfamily V, member 1)
